Disease: exudative vitreoretinopathy 4
Species: Homo sapiens
Database: GenCC gene-disease validity submissions
Identifier: MONDO:0011151

Genes (1):
- LRP5 (LDL receptor related protein 5): definitive (semidominant, Ambry Genetics); strong (autosomal dominant, Labcorp Genetics (formerly Invitae)) PMID:11719191 PMID:14750620; strong (unknown, Laboratory for Molecular Medicine); definitive (autosomal dominant, G2P) PMID:9056564 PMID:9831343
